GO term: protein denaturation
Species: Escherichia coli K-12
Database: Gene Ontology annotations
Description: Structural change in proteins which destroys the native, active configuration without rupture of peptide bonds.
Identifier: GO:0030164
Parent terms: is a protein catabolic process
Aspect: biological process
Evidence codes: IDA direct assay

Genes annotated directly (2):
- hslV (peptidase component of the HslVU protease): involved in, IDA PMID:11114186
- hslU (ATPase component of the HslVU protease): involved in, IDA PMID:11114186

Complexes and other annotated entities (1):
- HslUV protease complex: involved in, IDA PMID:11114186
